Systemic primary carnitine deficiency
Homo sapiens, Orphanet rare diseases and associated genes

A rare disorder of carnitine cycle and carnitine transport that is characterized classically by early childhood onset cardiomyopathy often with weakness and hypotonia, failure to thrive and recurrent hypoglycemic hypoketotic seizures and/or coma.

Identifier: ORPHA:158
Parent terms: is a Fatty acid oxidation and ketogenesis disorder with dilated cardiomyopathy; is a Disorder of carnitine cycle and carnitine transport; is a Muscular lipidosis

Associated genes (1):
- SLC22A5 (solute carrier family 22 member 5): disease-causing germline mutation(s), PMID:22989098
